Single cell expression cluster 11: Muller glia cells - Retinal homeostasis
Homo sapiens, Human Protein Atlas

Genes (80):
- MT3 (metallothionein 3)
- CRABP1 (cellular retinoic acid binding protein 1)
- MSANTD4 (Myb/SANT DNA binding domain containing 4 with coiled-coils)
- CDC42EP4 (CDC42 effector protein 4)
- ILDR2 (immunoglobulin like domain containing receptor 2)
- SLITRK2 (SLIT and NTRK like family member 2)
- TRH (thyrotropin releasing hormone)
- SEC14L3 (SEC14 like lipid binding 3)
- BIRC7 (baculoviral IAP repeat containing 7)
- SLN (sarcolipin)
- CNMD (chondromodulin)
- TMEM221 (transmembrane protein 221)
- TF (transferrin)
- DKK3 (dickkopf Wnt signaling pathway inhibitor 3)
- SLC25A33 (solute carrier family 25 member 33)
- ZSCAN21 (zinc finger and SCAN domain containing 21)
- PEA15 (proliferation and apoptosis adaptor protein 15)
- KLHL8 (kelch like family member 8)
- VPS37D (VPS37D subunit of ESCRT-I)
- GATB (glutamyl-tRNA amidotransferase subunit B)
- FGFRL1 (fibroblast growth factor receptor like 1)
- TUBB2B (tubulin beta 2B class IIb)
- LIX1 (limb and CNS expressed 1)
- NPVF (neuropeptide VF precursor)
- GPR37 (G protein-coupled receptor 37)
- NUDT16L1 (nudix hydrolase 16 like 1)
- QDPR (quinoid dihydropteridine reductase)
- LHX2 (LIM homeobox 2)
- SEPTIN8 (septin 8)
- FGFBP3 (fibroblast growth factor binding protein 3)
- C19orf81 (chromosome 19 open reading frame 81)
- SOX3 (SRY-box transcription factor 3)
- PRPSAP1 (phosphoribosyl pyrophosphate synthetase associated protein 1)
- PAQR6 (progestin and adipoQ receptor family member 6)
- MSTN (myostatin)
- PGM2 (phosphoglucomutase 2)
- DIPK1C (divergent protein kinase domain 1C)
- FABP7 (fatty acid binding protein 7)
- CLRN1 (clarin 1)
- TMEM203 (transmembrane protein 203)
- ENO1 (enolase 1)
- PRSS56 (serine protease 56)
- ENHO (energy homeostasis associated)
- FGF9 (fibroblast growth factor 9)
- COL9A2 (collagen type IX alpha 2 chain)
- STK35 (serine/threonine kinase 35)
- FRZB (frizzled related protein)
- FAM171A2 (family with sequence similarity 171 member A2)
- RAX (retina and anterior neural fold homeobox)
- NR2E1 (nuclear receptor subfamily 2 group E member 1)
- TMEM132A (transmembrane protein 132A)
- GLUL (glutamate-ammonia ligase)
- MAB21L1 (mab-21 like 1)
- PRSS35 (serine protease 35)
- RTN4 (reticulon 4)
- SIX6 (SIX homeobox 6)
- CRYAA (crystallin alpha A)
- METRN (meteorin, glial cell differentiation regulator)
- ABHD12B (abhydrolase domain containing 12B)
- WIF1 (Wnt inhibitory factor 1)
- NEUROG2 (neurogenin 2)
- STAC2 (SH3 and cysteine rich domain 2)
- PPA1 (inorganic pyrophosphatase 1)
- TSC22D4 (TSC22 domain family member 4)
- RLBP1 (retinaldehyde binding protein 1)
- GPM6B (glycoprotein M6B)
- CA14 (carbonic anhydrase 14)
- SEC14L2 (SEC14 like lipid binding 2)
- SIX3 (SIX homeobox 3)
- ZNF853 (zinc finger protein 853)
- HKDC1 (hexokinase domain containing 1)
- AMER2 (APC membrane recruitment protein 2)
- PARK7 (Parkinsonism associated deglycase)
- NLRP8 (NLR family pyrin domain containing 8)
- ECEL1 (endothelin converting enzyme like 1)
- LENEP (lens epithelial protein)
- RNF215 (ring finger protein 215)
- FOXI3 (forkhead box I3)
- RASL10B (RAS like family 10 member B)
- NGFR (nerve growth factor receptor)
